Organism: Homo sapiens
Source: Harmonizome dataset GeneRIF Biological Term Annotations
Set type: biological term
Association: gene-biological term associations from literature-supported statements describing functions of genes
Measurement: association by literature curation

Genes (36):
PEBP1, DNAH12, BCL2, DPP4, FAM20A, CIITA, MMP2, SNCA, RAB5A, WT1, MME, MKI67, SERPINC1, GNA13, KRT16, LCT, GJA1, TPM2, SMURF2, CLDN7, XCE, TNFAIP3, PADI4, CX3CL1, MYC,
SYK, PTPN6, NEWENTRY, SERPINI1, TFRC, GCSAM, HNRNPH1, CX3CR1, AIP, CETP, CDKN1C

Gene list: centre
